# GO0001071 nucleic acid binding transcription factor activity

Organism: Mus musculus
Source: miEAA, miRWalk GO mature

microRNAs (8):
- mmu-miR-122-5p
- mmu-miR-130a-3p
- mmu-miR-149-5p
- mmu-miR-196a-5p
- mmu-miR-30e-5p
- mmu-miR-340-5p
- mmu-miR-34b-5p
- mmu-miR-362-5p
